Disease: SPONDYLOCOSTAL DYSOSTOSIS, AUTOSOMAL RECESSIVE 3
Species: Homo sapiens
Database: DisGeNET, all sources
UMLS: C1853296
Class: Disease or Syndrome

Score 0.3 or more (5):
- LFNG (LFNG O-fucosylpeptide 3-beta-N-acetylglucosaminyltransferase)
- DLL3 (delta like canonical Notch ligand 3)
- RIPPLY2 (ripply transcriptional repressor 2)
- HES7 (hes family bHLH transcription factor 7)
- MESP2 (mesoderm posterior bHLH transcription factor 2)

Score 0.1 to 0.3 (1):
- TBX6 (T-box transcription factor 6)
